autosomal recessive nonsyndromic deafness 37
Rattus norvegicus, Rat Genome Database disease ontology annotations

An autosomal recessive nonsyndromic deafness that is characterized by prelingual onset and has material basis in mutation in the MYO6 gene on chromosome 6q14.

Identifier: DOID:0110495
Synonyms: autosomal recessive deafness 37; AUTOSOMAL RECESSIVE NONSYNDROMIC HEARING LOSS 37; DFNB37
Parent terms: is a autosomal recessive nonsyndromic deafness
Evidence codes: ISO sequence orthology; ISS sequence or structural similarity

Genes annotated directly (1):
- Myo6 (myosin VI): ISO from CTD; ISO from OMIM; ISO from ClinVar PMID:11167014; 1 more
